Organism: Homo sapiens
Source: HGNC gene groups

Members (3):
- AHSG (alpha 2-HS glycoprotein)
- FETUB (fetuin B)
- HRG (histidine rich glycoprotein)

Gene group: Cystatins, type 4
Identifier: HGNC group 968
Parent terms: subgroup of Cystatin superfamily
